# Neuroferritinopathy

Organism: Homo sapiens
Source: Harmonizome dataset DisGeNET Gene-Disease Associations
Set type: disease
Association: gene-disease associations curated from genetic association studies
Measurement: genetic association by data aggregation from genome-wide association and other genetic association studies

Neuroferritinopathy is a late-onset type of neurodegeneration with brain iron accumulation (NBIA; see this term) characterized by progressive chorea or dystonia and subtle cognitive deficits. (Orphanet Rare Disease Ontology, Orphanet_157846)

Genes (17):
ATN1, CASP3, FA2H, FLT1, FTH1, FTL, FTMT, FXN, JPH3, NGB, PANK1, PANK2, PLA2G1B, PLA2G6, PLB1, TBP, YWHAZ

Link: https://www.disgenet.org/browser/0/1/0/C1853578
